Organism: Homo sapiens
Source: Harmonizome dataset HuBMAP ASCT+B Annotations
Set type: cell type
Association: gene-cell type associations from curated genetic association studies
Measurement: association by various assays and literature curation

Genes (7):
CD22, CD19, KRT20, PAX5, CR2, CD27, MS4A1

Gene list: Bone marrow_CT2_immature B cell
Link: http://purl.obolibrary.org/obo/CL_0000816
